GO term: L-tyrosine catabolic process
Species: Gallus gallus
Database: Gene Ontology annotations
Description: The chemical reactions and pathways resulting in the breakdown of L-tyrosine.
Identifier: GO:0006572
Synonyms: tyrosine breakdown; tyrosine catabolism; tyrosine degradation
Parent terms: is a amino acid catabolic process; is a aromatic amino acid catabolic process; is a proteinogenic amino acid catabolic process
Aspect: biological process
Evidence codes: IBA biological aspect of ancestor; IEA electronic annotation

Genes annotated directly (3):
- FAH (fumarylacetoacetate hydrolase): involved in, IBA; IEA
- HGD (homogentisate 1,2-dioxygenase): involved in, IEA
- HPD (4-hydroxyphenylpyruvate dioxygenase): involved in, IBA; IEA
